Organism: Danio rerio
Source: Gene Ontology annotations
Aspect: biological process
Evidence codes: IBA biological aspect of ancestor

Genes annotated directly (1):
- ryr1b (ryanodine receptor 1b (skeletal)): involved in, IBA

Further genes annotated to more specific terms (19):
chrna1, chrne, chrng, icam3, kcne4, mb, myh7, myh7l, ryr1a, septin15, stac, stac3, synm, tcap, tnnc2.1, tnni1d, tnni2a.4, tnni2b.1, tpma

GO term: striated muscle contraction
A process in which force is generated within striated muscle tissue, resulting in the shortening of the muscle. Force generation involves a chemo-mechanical energy conversion step that is carried out by the actin/myosin complex activity, which generates force through ATP hydrolysis. Striated muscle is a type of muscle in which the repeating units (sarcomeres) of the contractile myofibrils are arranged in registry throughout the cell, resulting in transverse or oblique striations observable at the level of the light microscope.
Identifier: GO:0006941
Synonyms: sarcomeric muscle contraction
Parent terms: is a muscle contraction
Child terms with annotated genes: skeletal muscle contraction (13); cardiac muscle contraction (10)
